mmu-miR-3059-5p
Mus musculus, Enrichr library miRTarBase 2017

Set type: experimentally supported targets of a microRNA
Resource: http://mirtarbase.mbc.nctu.edu.tw/

Genes (48):
- Lrrc14b (leucine rich repeat containing 14B)
- Atg16l1 (autophagy related 16 like 1)
- Gng2 (guanine nucleotide binding protein (G protein), gamma 2)
- Cln8 (CLN8 transmembrane ER and ERGIC protein)
- Pigyl (phosphatidylinositol glycan anchor biosynthesis, class Y-like)
- Tfcp2l1 (transcription factor CP2-like 1)
- Ski (ski proto-oncogene)
- Man2a2 (mannosidase 2, alpha 2)
- Herpud2 (HERPUD family member 2)
- Lars2 (leucyl-tRNA synthetase, mitochondrial)
- Elavl3 (ELAV like RNA binding protein 3)
- Agap1 (ArfGAP with GTPase domain, ankyrin repeat and PH domain 1)
- CXORF38
- Nat14 (N-acetyltransferase 14)
- Rbm14 (RNA binding motif protein 14)
- Emx2 (empty spiracles homeobox 2)
- Gcm1 (glial cells missing homolog 1)
- Anks1b (ankyrin repeat and sterile alpha motif domain containing 1B)
- Fam107a (family with sequence similarity 107, member A)
- Ccrl2 (C-C motif chemokine receptor-like 2)
- Dcaf12l2 (DDB1 and CUL4 associated factor 12-like 2)
- Maoa (monoamine oxidase A)
- Rtp4 (receptor transporter protein 4)
- Apod (apolipoprotein D)
- Zbtb10 (zinc finger and BTB domain containing 10)
- Intu (inturned planar cell polarity protein)
- Hmmr (hyaluronan mediated motility receptor (RHAMM))
- Slc7a14 (solute carrier family 7 (cationic amino acid transporter, y+ system), member 14)
- Tanc2 (tetratricopeptide repeat, ankyrin repeat and coiled-coil containing 2)
- Dusp18 (dual specificity phosphatase 18)
- Arsj (arylsulfatase J)
- Colec12 (collectin sub-family member 12)
- Rpgrip1 (retinitis pigmentosa GTPase regulator interacting protein 1)
- St3gal2 (ST3 beta-galactoside alpha-2,3-sialyltransferase 2)
- Tifab (TRAF-interacting protein with forkhead-associated domain, family member B)
- Rbfox2 (RNA binding protein, fox-1 homolog (C. elegans) 2)
- Niban1 (niban apoptosis regulator 1)
- Mansc1 (MANSC domain containing 1)
- Alox8 (arachidonate 8-lipoxygenase)
- Terf2ip (telomeric repeat binding factor 2, interacting protein)
- Mlph (melanophilin)
- Rft1 (RFT1 homolog)
- Crx (cone-rod homeobox)
- Ackr4 (atypical chemokine receptor 4)
- C11ORF54
- Fzd1 (frizzled class receptor 1)
- Xrcc2 (X-ray repair complementing 2)
- Elmod2 (ELMO/CED-12 domain containing 2)
